autosomal recessive intellectual developmental disorder 18
Rattus norvegicus, Alliance of Genome Resources disease annotations

An autosomal recessive intellectual developmental disorder that is characterized by impaired intellectual development with or without epilepsy and that has material basis in homozygous or compound heterozygous mutation in the MED23 gene on chromosome 6q23.

Identifier: DOID:0081190
Synonyms: Intellectual developmental disorder, autosomal recessive 18, with or without epilepsy; INTELLECTUAL DISABILITY, AUTOSOMAL RECESSIVE 18; MED23-RELATED CONDITION; Mental Retardation, Autosomal Recessive 18; MRT18
Parent terms: is a autosomal recessive intellectual developmental disorder
Evidence codes: IEA electronic annotation

Associated genes (1):
- Med23 (mediator complex subunit 23): implicated via orthology, IEA based on MED23 (Hsa)
